Compound: AZ20
Species: Homo sapiens
Database: Probes & Drugs

Targets (9):
- ATM (ATM serine/threonine kinase): biochemical pActivity 5.15
- ATR (ATR checkpoint kinase): inhibitor; biochemical pActivity 8.3; cellular pActivity 7.3
- ATRIP (ATR interacting protein): biochemical pActivity 8.32
- KCNH2 (potassium voltage-gated channel subfamily H member 2): biochemical pActivity 4.3
- MTOR (mechanistic target of rapamycin kinase): biochemical pActivity 7.42; cellular pActivity 5.88
- PIK3CA (phosphatidylinositol-4,5-bisphosphate 3-kinase catalytic subunit alpha): biochemical pActivity 4.89
- PIK3R1 (phosphoinositide-3-kinase regulatory subunit 1): biochemical pActivity 5.89
- PRKDC (protein kinase, DNA-activated, catalytic subunit): biochemical pActivity 5.89
- TAF1 (TATA-box binding protein associated factor 1): biochemical pActivity 5.21
